Disease: Williams Syndrome
Species: Homo sapiens
Database: Comparative Toxicogenomics Database
Identifier: MESH:D018980

Marker or mechanism genes (6):
- BAZ1B (bromodomain adjacent to zinc finger domain 1B): PMID 16448863
- DLG4 (discs large MAGUK scaffold protein 4): PMID 20952458
- ELN (elastin): OMIM 194050
- GTF2I (general transcription factor IIi): PMID 20007321, 21328569
- GTF2IRD1 (GTF2I repeat domain containing 1): PMID 20007321
- MLXIPL (MLX interacting protein like): OMIM 194050
